# steatotic liver disease

Organism: Homo sapiens
Source: DISEASES (Jensen lab), knowledge channel; confidence from 1 to 5

A lipid storage disease characterized by the accumulation of large vacuoles of triglyceride fat in at least 5% of hepatocytes.

Genes annotated directly: confidence 5, MedlinePlus (6):
- APOC3 (apolipoprotein C3)
- GCKR (glucokinase regulator)
- MBOAT7 (membrane bound acylglycerophosphatidylinositol O-acyltransferase MBOAT7)
- PNPLA3 (patatin like domain 3, 1-acylglycerol-3-phosphate O-acyltransferase)
- TM6SF2 (transmembrane 6 superfamily member 2)
- TRIB1 (tribbles pseudokinase 1)

Identifier: DOID:9452
Synonyms: fatty change of liver; fatty liver; fatty liver disease; hepatic lipidosis; hepatic steatosis; hepatosteatosis
Parent terms: is a liver disease; is a lipid storage disease
Child terms with annotated genes: metabolic dysfunction-associated steatotic liver disease (6)
